Abnormality Of The Clavicle
Homo sapiens, Harmonizome dataset DisGeNET Gene-Disease Associations

Any abnormality of the clavicles (collar bones). (Human Phenotype Ontology, HP_0000889)

Link: https://www.disgenet.org/browser/0/1/0/C4021792
Set type: disease
Association: gene-disease associations curated from genetic association studies
Measurement: genetic association by data aggregation from genome-wide association and other genetic association studies

Genes (42):
ANTXR1, ARID1A, ARID1B, ARID2, BCOR, CEP120, CTSK, DPF2, DYNC2H1, DYNC2I1, DYNC2I2, DYNC2LI1, EYA1, FGFR1, FGFR3, FKBP10, GJA1, GLI3, IDUA, IFT140, IFT172, IFT80, KIF7, LRP5, NAA10,
PAX1, SETBP1, SLC26A2, SMARCA4, SMARCB1, SMARCC2, SMARCE1, SOST, SOX11, SOX4, SUFU, TBX3, TBX5, TNFRSF11A, TNFRSF11B, TTC21B, WDR19
